microRNA set: CTA-242H14.1
Species: Homo sapiens
Database: miEAA, NPInter mature

microRNAs (2):
hsa-miR-187-3p, hsa-miR-431-5p
